NFATC2 (nuclear factor of activated T cells 2)
Homo sapiens, ChEA3 tissue library, endocrine glands

Content: genes co-expressed with the factor in samples of this tissue

Co-expressed genes (300):
CD53, FASLG, HNRNPA1P38, RP11-959F10.5, CTD-2015H6.2, AC010492.5, PLSCR5, RP11-1166P10.7, IGBP1P1, AC096649.1, RP11-481K16.2, LY86, AL358852.1, NOXRED1, PDE4B, RP11-25H11.1, SNX29P1, RP11-3L10.3, RPL12P10, RPL12P25, ABI3, RP1-228P16.7, USP50, RP11-420H19.3, AC025750.5,
HNRNPA1P22, RPL26P35, AC093106.4, RP11-118H4.1, ACTBP8, RPL5P10, AC017083.2, RP11-359H3.1, RP11-115L11.1, RP11-389O22.5, TUBB8P7, RP4-570O12.2, AC009362.2, RP11-529H20.3, BLNK, SACK1C, RPL15P20, RPL23AP71, AP000350.10, TREM2, RSU1P2, TMCO2, CTD-2073O6.1, EIF3LP2, AC008065.1,
ANKRD37, ACTBP14, RPS27P23, ATXN7L1, JMJD4, RAD51B, PABPC1P4, RP11-390K5.1, RP11-330H6.5, SELENOWP1, AC012501.3, TYROBP, ACTG1P14, CTD-2124B8.2, CYTH4, AP000687.1, RPL23AP35, FMO9P, RPS4XP13, RP11-734J24.1, OSGEP, ACTG1P20, ANHX, RPL21P129, NTAQ1,
RHOG, EEF1A1P24, LRRC3, AC018735.1, AIMP2, RASL12, RP11-23E10.4, RPS11P5, RNASE6, TMEM42, RPL36P2, RPS4XP6, BORCS5, STYXL1, ULK2, MYL12BP2, HLA-DRB3, MTND2P9, RPSAP4, TUBAP2, RP11-193E15.4, AC008753.3, AC096664.1, RP11-435F13.2, GIMAP5,
GPX1, AC005480.1, RP11-33O4.2, RPS26P28, LZIC, PARVG, MTRNR2L5, HTR1D, ARHGDIG, CDK10, ALKBH7, ALOX5, ENOPH1, ZNF134, LAT2, RPSAP19, AC010677.5, RP11-12M9.4, RPL5P17, ZFAND2B, CTC-429P9.4, FNDC5, ARMH3, SAMD1, RP11-159H3.1,
PTMAP2, RPS11P7, LY6G5C, AC079250.1, RP11-175B9.3, CD48, CTA-351J1.1, PTPN18, TMEM267, RPS27AP1, RPSAP47, GCSAML, RP11-383G10.3, FCGRT, TLR3, YDJC, DOK1, H3P16, RPS3P6, CAMKMT, PYHIN1, TSPAN19, FUT2BP, BDH1, NT5C3B,
ACTG1P15, YIPF1, SLC13A4, CD68, SGMS1, PMVK, TTC16, CHST15, CST3, IDNK, EEF1GP2, OTOA, FCER1G, RPL23AP65, RP11-34P1.2, AC004813.1, PM20D2, FBXO11, GIMAP4, IRF2, PPCS, RP11-7F17.1, HNRNPA1P39, FTH1P1, C1QC,
QARS, INTS9, C21orf58, TRMT13, LMNTD1, RP11-114H7.1, C1QB, INTS14, HCCS, FSCN3, MS4A6A, GMCL1, ACYP1, MILR1, RP11-829H16.2, HERC2P4, ALDOAP2, NHEJ1, RPL5P9, SNX10, EEF1A1P19, FTLP5, LY75-CD302, WNT9A, CYP2F1,
PRMT2, LATS1, CSF2RA, BANF1P3, UGT2A1, EEF1A1P22, HARBI1, TMEM18, CPPED1, RPL23AP57, ADAM5, ACAP1, RPL23AP63, ZNF227, IGBP1, HNRNPA1P4, HECW1, CCR1, RP11-298I3.5, RP11-583F2.1, PRELID3A, TWF2, RP11-564A8.4, ALS2, DNALI1,
RPS15P5, RP11-134K1.2, ADAMTS16, MRPL48, CNOT8, RP11-691N7.6, ENPP6, PMS2P4, RPS26P15, RP11-288H12.3, TECRL, RP11-778D9.4, FBXO6, FRG2, AC073333.1, NFKBIA, GTSF1, PXK, LDHBP1, CCDC120, ZNF786, SP140L, RP11-889L3.1, RPS3AP47, RBM18,
ZW10, SEC22A, EIF4EBP1, TAC4, TESMIN, TIMM9, VEGFB, IDH2, RP11-203F10.6, RNH1, LAPTM5, MTND5P10, CTC-484M2.1, MTND5P12, HMGXB4, RPSAP75, FCHSD2, ZNF71, CTC-539A10.7, TMEM147, ZNF701, RPL3P7, ORC2, ACTBP2, IFNAR1,
DCXR, RRAGA, FAM151B, SKINT1L, ZNF112, SRGN, HLA-DRB1, WBP2NL, CTC-575D19.1, CD74, POTEKP, KRT10-AS1, RP11-192H23.4, AL023806.1, SUMO3, PLA2G2D, NME7, NCKAP1L, GTF2IP7, RP11-665C16.9, ABCA17P, PRRG4, AC007969.5, AL049794.1, IFI27L2
